Organism: Homo sapiens
Source: Enrichr library Rummagene signatures
Set type: gene sets mined from supplementary tables of open-access papers
Resource: https://rummagene.com/

Labelled up (22):
BCAT1 CD37 CD9 CXCL10 CYTIP DND1 DPPA4 EVI2A GPR18 GPRC5A HCLS1 ITK LY75 LY75-CD302 NANOG NANOGP1 NANOGP8 PLAC8 POU2AF1 RNASET2 SCNN1A UPP1

Gene set: PMC7875904-JCMM-25-1394-s007.xlsx-F - DNA methylation-YST Vs EC DNA Methylation Up FC 2 Gene Expression Down FC 4
Study: PMC7875904
